Organism: Rattus norvegicus
Source: Gene Ontology annotations
Aspect: biological process
Evidence codes: ISO sequence orthology

Genes annotated directly (1):
- Prl (prolactin): involved in, ISO

GO term: negative regulation of progesterone biosynthetic process
Any process that stops, prevents, or reduces the frequency, rate or extent of progesterone biosynthetic process.
Identifier: GO:2000183
Synonyms: negative regulation of progesterone anabolism; negative regulation of progesterone biosynthesis; negative regulation of progesterone formation; negative regulation of progesterone synthesis
Parent terms: is a negative regulation of steroid biosynthetic process; is a negative regulation of hormone biosynthetic process; is a negative regulation of small molecule metabolic process; is a regulation of progesterone biosynthetic process
Regulates: negatively regulates progesterone biosynthetic process
